GO term: positive regulation of vasculature development
Species: Canis lupus familiaris
Database: Gene Ontology annotations
Description: Any process that activates or increases the frequency, rate or extent of vasculature development.
Identifier: GO:1904018
Synonyms: up regulation of vasculature development; up-regulation of vasculature development; upregulation of vasculature development
Parent terms: is a positive regulation of developmental process; is a positive regulation of multicellular organismal process; is a regulation of vasculature development
Regulates: positively regulates vasculature development
Child terms with annotated genes: positive regulation of angiogenesis (78)
Aspect: biological process
Evidence codes: IEA electronic annotation

Genes annotated directly (2):
- TGFB1 (transforming growth factor beta 1): involved in, IEA
- CXCL12 (C-X-C motif chemokine ligand 12): involved in, IEA

Further genes annotated to more specific terms (78):
- ABL1 (ABL proto-oncogene 1, non-receptor tyrosine kinase)
- AGGF1 (angiogenic factor with G-patch and FHA domains 1)
- AGO2 (argonaute RISC catalytic component 2)
- AKT3 (AKT serine/threonine kinase 3)
- ANGPT4 (angiopoietin 4)
- ANGPTL3 (angiopoietin like 3)
- ANXA3 (annexin A3)
- AQP1 (aquaporin 1)
- BMPER (BMP binding endothelial regulator)
- BRCA1 (BRCA1 DNA repair associated)
- BTG1 (BTG anti-proliferation factor 1)
- C3 (complement C3)
- C3AR1 (complement C3a receptor 1)
- C5 (complement C5)
- C5AR1 (complement C5a receptor 1)
- CCBE1 (collagen and calcium binding EGF domains 1)
- CCR3 (C-C motif chemokine receptor 3)
- CD34 (CD34 molecule)
- CDH5 (cadherin 5)
- CLIC3 (chloride intracellular channel 3)
- CTNNB1 (catenin beta 1)
- CXCL8 (C-X-C motif chemokine ligand 8)
- CXCR3 (C-X-C motif chemokine receptor 3)
- DSG2 (desmoglein 2)
- ECM1 (extracellular matrix protein 1)
- EMILIN1 (elastin microfibril interfacer 1)
- EMILIN2 (elastin microfibril interfacer 2)
- EPHA1 (EPH receptor A1)
- FGF1 (fibroblast growth factor 1)
- FLT1 (fms related receptor tyrosine kinase 1)
- FOXC2 (forkhead box C2)
- GATA2 (GATA binding protein 2)
- GATA4 (GATA binding protein 4)
- GATA6 (GATA binding protein 6)
- GDF2 (growth differentiation factor 2)
- GREM1 (gremlin 1, DAN family BMP antagonist)
- HIF1A (hypoxia inducible factor 1 subunit alpha)
- HIPK2 (homeodomain interacting protein kinase 2)
- HK2 (hexokinase 2)
- HMOX1 (heme oxygenase 1)
- HSPB6 (heat shock protein family B (small) member 6)
- IL1B (interleukin 1 beta)
- ISL1 (ISL LIM homeobox 1)
- ITGA5 (integrin subunit alpha 5)
- ITGB8 (integrin subunit beta 8)
- JAK1 (Janus kinase 1)
- JCAD (junctional cadherin 5 associated)
- JMJD8 (jumonji domain containing 8)
- KDR (kinase insert domain receptor)
- LRG1 (leucine rich alpha-2-glycoprotein 1)
- MTDH (metadherin)
- NODAL (nodal growth differentiation factor)
- PDPK1 (3-phosphoinositide dependent protein kinase 1)
- PGF (placental growth factor)
- PLCG1 (phospholipase C gamma 1)
- PRKCB (protein kinase C beta)
- PRKD2 (protein kinase D2)
- PTK2B (protein tyrosine kinase 2 beta)
- RAPGEF3 (Rap guanine nucleotide exchange factor 3)
- RHOB (ras homolog family member B)
- SERPINE1 (serpin family E member 1)
- SFRP2 (secreted frizzled related protein 2)
- SIRT6 (sirtuin 6)
- SP1 (Sp1 transcription factor)
- SPHK1 (sphingosine kinase 1)
- TEK (TEK receptor tyrosine kinase)
- TGM2 (transglutaminase 2)
- THBS1 (thrombospondin 1)
- TIE1 (tyrosine kinase with immunoglobulin like and EGF like domains 1)
- TLR3 (toll like receptor 3)
- TNN (tenascin N)
- VEGFA (vascular endothelial growth factor A)
- VEGFB (vascular endothelial growth factor B)
- VEGFC (vascular endothelial growth factor C)
- VEGFD (vascular endothelial growth factor D)
- WNK1 (WNK lysine deficient protein kinase 1)
- WNT5A (Wnt family member 5A)
- XBP1 (X-box binding protein 1)
